Organism: Homo sapiens
Source: Enrichr library Rare Diseases AutoRIF ARCHS4 Predictions
Set type: genes associated with a disease
Resource: https://amp.pharm.mssm.edu/geneshot/

Genes (200):
CFHR2, F13B, C8A, ADH1C, UGT2B4, ASL, ALDH4A1, ABCB11, PGLYRP2, SLC22A1, AGXT, HPX, AKR7A3, PBLD, ARG1, C8B, ANG, HP, CFH, TDO2, SLCO1B1, ADH6, AGT, CYP2C9, SULT2A1,
SLC10A1, UGT2B10, FGB, SERPINF2, C4BPA, ABCC6, GC, GLYATL1, MLXIPL, SEC16B, CYP2C8, MBL2, PRODH2, APCS, ADH4, PIPOX, SERPIND1, APOA5, NAT2, CYP4A11, SLC25A47, ASGR2, ABCG8, BAAT, UGT2B15,
A1CF, SELENOP, PAH, PRAP1, ACSM5, SERPINC1, MAT1A, CFHR1, SLC22A7, SLC38A3, PCK1, SDS, C4A, C2, PLG, CYP2A6, CYP2C18, C6, ACOT12, PROC, UGT1A3, SLC2A2, FMO3, F11, RP4-608O15.3,
LPA, GJB1, BHMT, APOC1, APOC2, MST1, CYP8B1, PON1, ANGPTL3, VTN, CFB, FETUB, APOC3, DPYS, CYP2B6, ORM1, UGT1A4, ADH1A, RGN, SLC39A5, AADAC, CREB3L3, RP11-400G3.5, OTC, SERPINA10,
CPB2, NR1H4, AGXT2, ACSM2B, PLGLB2, GLYCTK, FMO5, MTARC2, SERPINA1, KNG1, MASP2, SHMT1, CFHR5, C4B, ACSM2A, RBP4, ITIH1, UGT2B7, HPD, HRG, FGA, TMPRSS6, TF, AMBP, G6PC1,
CFI, APOH, INHBC, GBA3, ACOX2, C5, CPN2, GBP7, CFHR4, GYS2, ALDH1L1, F7, MTND4P20, F12, ITIH4, CFHR3, APOF, RP5-966M1.6, ITIH3, TAT, HAO1, CCL15-CCL14, CES2, F2, EHHADH,
FTCD, RDH16, ABCG5, FGG, NR1I2, AKR1C4, F9, ALB, ENTPD5, APOC4-APOC2, FGL1, C9, CYP4F2, SERPINA4, HPR, SLC17A4, UROC1, AFM, SERPINA11, HGFAC, ALDOB, CYP2J2, A1BG, C3P1, UGT1A1,
ACY1, TMEM82, MOGAT2, HPN, CYP2E1, HSD17B6, SLC28A1, SAA4, CYP2D6, ORM2, CYP4A22, HAO2, CYP4F12, HGD, BHMT2, HNF4A, GLYAT, PLA2G12B, AOX1, KHK, MTTP, DMGDH, PCK2, VNN1, TMEM176A

Gene set: Acute fatty liver of pregnancy
